Organism: Candida albicans SC5314
Source: Gene Ontology annotations
Aspect: molecular function
Evidence codes: IBA biological aspect of ancestor

Genes annotated directly (3):
- FOX3 (Fox3p): enables, IBA
- POT1: enables, IBA
- POT1-2 (Pot1-2p): enables, IBA

Further genes annotated to more specific terms (1):
ERG10

GO term: acetyl-CoA C-acyltransferase activity
Catalysis of the reaction: acyl-CoA + acetyl-CoA = CoA + 3-oxoacyl-CoA.
Identifier: GO:0003988
Synonyms: 2-keto-acyl thiolase activity; 3-ketoacyl coenzyme A thiolase activity; 3-ketoacyl-CoA thiolase activity; 3-ketothiolase activity; acetoacetyl-CoA beta-ketothiolase activity; acetyl-CoA acyltransferase activity
Parent terms: is a acyltransferase activity, transferring groups other than amino-acyl groups
Child terms with annotated genes: acetyl-CoA C-acetyltransferase activity (1)
